# precatalytic

Organism: Homo sapiens
Source: Harmonizome dataset GeneRIF Biological Term Annotations
Set type: biological term
Association: gene-biological term associations from literature-supported statements describing functions of genes
Measurement: association by literature curation

Genes (7):
DDX46, HNRNPR, DDX17, RASA1, PRP4K, SRPK2, DHX16
